Organism: Mus musculus
Source: Gene Ontology annotations
Aspect: molecular function
Evidence codes: IEA electronic annotation; ISO sequence orthology

Genes annotated directly (2):
- Bex3 (brain expressed X-linked 3): enables, ISO; IEA
- Ngf: enables, ISO

GO term: nerve growth factor receptor binding
Binding to a nerve growth factor receptor.
Identifier: GO:0005163
Synonyms: NGF receptor binding
Parent terms: is a death receptor binding; is a neurotrophin receptor binding
